Organism: Mus musculus
Source: miEAA, GO Annotations indirect mature

microRNAs (1):
- mmu-miR-297a-5p

microRNA set: positive regulation of lung ciliated cell differentiation (GO:1901248)
